Set: GPI8
Species: Saccharomyces cerevisiae
Database: YeastEnrichr library PPI Hubs BioGRID 2018
Set type: interaction partners of the named gene

Genes (66):
MAL11 PMP3 ALG1 PHO86 SUR2 CBP4 DHH1 GPI16 GPI17 KTD1 ELO1 PRM8 PAB1 GAA1 GAP1 PFA4 GAS3 POM34 LDS1 CHO1 SLY41 GAB1 VPS73 YOP1 VMA16
STE24 VMA3 LAG1 ATG15 ELO2 YPC1 GSF2 ERG11 PMP1 HXT12 ELO3 CCR4 YHR140W YIP3 SSA2 GPI2 SNL1 GPI8 FET3 ERV29 SND3 SAM3 SRP102 GWT1 ERD2
YET1 SFT1 HXT6 LAC1 LCB1 SSA1 NSG1 NHX1 TSC13 HXT16 AQY1 SAC1 MST27 PER1 ALG5 IFA38
